Organism: Homo sapiens
Source: Harmonizome dataset Pathway Commons Protein-Protein Interactions
Set type: interacting protein
Association: protein-protein associations from low-throughput or high-throughput protein-protein interaction data
Measurement: association by data aggregation

Genes (306):
ACACA, ACTB, ADRM1, AFP, ALB, ALDOA, AMER1, ANAPC1, ANAPC10, ANAPC11, ANAPC2, ANAPC4, ANAPC5, ANAPC7, ANGPT2, ANKAR, ANXA2, APC, ASPH, ATP1A1, ATP5F1A, ATP6V1G2, AURKA, AXIN1, BOLA2,
BPNT1, BTRC, BUB1B, BUB3, C11orf58, CAB39, CALB1, CALCOCO2, CALM1, CALU, CAST, CCNA1, CCNA2, CCNE1, CCNE2, CDC16, CDC20, CDC23, CDC26, CDC27, CDIPT, CDK1, CDK2, CEP290, CKB,
CKM, CKMT1A, CKS1B, CNTNAP2, CPLX1, CRISPLD2, CSNK1A1, CUL1, CUL3, CUL5, DCD, DCLRE1B, DDAH1, DNAJA1, DNM1, DPYSL2, DRC4, DSG1, DSP, DTD1, DYNLL1, ECH1, EEF1A1, EIF1B, EIF5A,
ELOB, ELOC, EMD, EMG1, ENO3, EPB41, EPB41L1, ERC2, EXOC1, EXOC4, FAR1, FBXO2, FH, FKBP8, FLG2, FLNA, FLNC, FSCN1, FUS, FYCO1, FZR1, GAPDH, GDI1, GDI2, GEMIN2,
GEMIN4, GLI3, GNAI1, GPC4, GRB10, GSK3B, GSTM1, GUK1, HADHA, HADHB, HBA2, HECW1, HECW2, HIRIP3, HNF4A, HNRNPA2B1, HNRNPD, HNRNPF, HRNR, HSP90AA1, HSPA1B, HSPA2, HSPA5, HSPA6, HSPA8,
HSPA9, HSPB1, HTT, IGHG1, IQCB1, IQGAP3, ITCH, ITGA11, KIF5B, KLHL12, LDHAL6A, LOX, LPCAT2, LTN1, MAD2L1, MAG, MAP1B, MAPRE1, MAX, MDH1, MRPL16, MSH6, MSR1, MYC, MYH9,
MYO1C, NAP1L1, NEFM, NFKB1, NOS2, NUDCD2, NUDT3, NUMB, NUP188, OAZ1, OAZ2, OAZ3, OXCT1, PAFAH1B1, PAK2, PCGF2, PCK1, PCMT1, PCP4, PCP4L1, PEA15, PEBP1, PELO, PFDN2, PGAM1,
PGD, PGK1, PLK1, PML, POMP, PPP2CA, PPP2CB, PPP2R1A, PPP2R1B, PPP2R5A, PPP2R5B, PPP2R5C, PPP2R5D, PPP2R5E, PPP3R1, PRDX1, PRICKLE1, PRKDC, PRKN, PSMA1, PSMA2, PSMA3, PSMA4, PSMA5, PSMA6,
PSMA7, PSMA8, PSMB1, PSMB10, PSMB2, PSMB3, PSMB4, PSMB5, PSMB6, PSMB8, PSMB9, PSMC1, PSMC2, PSMC3, PSMC4, PSMC5, PSMC6, PSMD1, PSMD10, PSMD11, PSMD12, PSMD13, PSMD14, PSMD2, PSMD3,
PSMD4, PSMD6, PSMD7, PSMD8, PSME1, PSME2, PSME4, PTPN11, QDPR, RAB14, RAB1A, RAB35, RAB3C, RAD23A, RAD23B, RBX1, RCN2, REL, RELA, RNF146, RNH1, RPS27A, RRBP1, S100A9, SEC16A,
SERPINA10, SERPINH1, SGPL1, SH3BGRL2, SKP1, SKP2, SLC25A3, SLC5A3, SMN2, SMURF2, SNCA, SPATA24, SQOR, STXBP1, SUFU, SUMO2, SVOPL, SYAP1, SYN2, TAF1, THBS1, TMOD3, TNKS, TNKS2, TPI1,
TRIM21, TRIM28, TUBA1A, TUBA1B, TUBA1C, TUBA4A, TUBA4B, TUBB, TUBB1, TUBB2A, TUBB3, TUBB4B, TUBB6, TUBB8, TWF2, UBA52, UBB, UBC, UBE2C, UBE2D1, UBE2E1, UBE2K, UBE2V1, UBE3B, UCHL1,
UCHL5, USP14, VAMP2, XPOT, YBX1, YWHAB

Gene list: PSMB7
proteasome (prosome, macropain) subunit, beta type, 7. The proteasome is a multicatalytic proteinase complex with a highly ordered ring-shaped 20S core structure. The core structure is composed of 4 rings of 28 non-identical subunits; 2 rings are composed of 7 alpha subunits and 2 rings are composed of 7 beta subunits. Proteasomes are distributed throughout eukaryotic cells at a high concentration and cleave peptides in an ATP/ubiquitin-dependent process in a non-lysosomal pathway. The encoded protein is a member of the proteasome B-type family, also known as the T1B family, and is a 20S core beta subunit in the proteasome. Expression of this catalytic subunit is downregulated by gamma interferon, and proteolytic processing is required to generate a mature subunit. A pseudogene of this gene is located on the long arm of chromosome 14. [provided by RefSeq, Jul 2012] (NCBI Entrez Gene Database, 5695)
Link: http://www.ncbi.nlm.nih.gov/gene/5695
